Organism: Caenorhabditis elegans
Source: WormCat

Genes (8):
- klp-11 (Kinesin-like protein)
- xbx-1 (Cytoplasmic dynein 2 light intermediate chain 1)
- dyci-1 (WD_REPEATS_REGION domain-containing protein)
- dylt-2 (Tctex1 domain-containing protein 2)
- osm-3 (Osmotic avoidance abnormal protein 3)
- che-3 (Cytoplasmic dynein 2 heavy chain 1)
- kap-1 (Kinesin-associated protein)
- klp-20 (Kinesin-like protein klp-20)

Category: Cilia: IFT-motor
